# PMC2601665__F1

Organism: Homo sapiens
Source: Harmonizome dataset PFOCR Pathway Figure Associations 2024
Set type: pathway
Association: protein-pathway associations extracted from figures in published literature
Measurement: association by literature curation

Hh-Gli pathway and the Gli code in tissue patterning and stem-cell lineages (Pathway Figure Optical Character Recognition, )

Genes (7):
- GSK3B (glycogen synthase kinase 3 beta)
- SUFU (SUFU negative regulator of hedgehog signaling)
- PTCH1 (patched 1)
- NUMB (NUMB endocytic adaptor protein)
- ITCH (itchy E3 ubiquitin protein ligase)
- SMO (smoothened, frizzled class receptor)
- REN (renin)

Study: PMC2601665
Link: https://pfocr.wikipathways.org/figures/PMC2601665__F1.html
